# PMC10572708__F12

Organism: Homo sapiens
Source: Harmonizome dataset PFOCR Pathway Figure Associations 2024
Set type: pathway
Association: protein-pathway associations extracted from figures in published literature
Measurement: association by literature curation

Lipid and atherosclerosis metabolic pathway (Pathway Figure Optical Character Recognition, )

Genes (24):
- APOB (apolipoprotein B)
- BAD (BCL2 associated agonist of cell death)
- BAX (BCL2 associated X, apoptosis regulator)
- CASP3 (caspase 3)
- CD14 (CD14 molecule)
- CD40 (CD40 molecule)
- IDE (insulin degrading enzyme)
- IRF3 (interferon regulatory factor 3)
- LBP (lipopolysaccharide binding protein)
- LOX (lysyl oxidase)
- LYN (LYN proto-oncogene, Src family tyrosine kinase)
- MCEE (methylmalonyl-CoA epimerase)
- NEB (nebulin)
- NEBL (nebulette)
- NOG (noggin)
- PEPC (peptidase C)
- SELE (selectin E)
- SELP (selectin P)
- STAT3 (signal transducer and activator of transcription 3)
- TAB3 (TGF-beta activated kinase 1 (MAP3K7) binding protein 3)
- TANK (TRAF family member associated NFKB activator)
- TIRAP (TIR domain containing adaptor protein)
- TNF (tumor necrosis factor)
- TRA (T cell receptor alpha locus)

Study: PMC10572708
Link: https://pfocr.wikipathways.org/figures/PMC10572708__F12.html
